Cowden syndrome 6
Xenopus laevis, Alliance of Genome Resources disease annotations

A Cowden syndrome that has material basis in heterozygous mutation in the AKT1 gene on chromosome 14q32.3.

Identifier: DOID:0081002
Synonyms: Cowden disease 6; CWS6
Parent terms: is a autosomal dominant disease; is a Cowden syndrome
Evidence codes: IEA electronic annotation

Associated genes (2):
- akt1.S (AKT serine/threonine kinase 1 S homeolog): implicated via orthology, IEA based on AKT1 (Hsa)
- akt1.L (AKT serine/threonine kinase 1 L homeolog): implicated via orthology, IEA based on AKT1 (Hsa)
